Oguchi disease
Homo sapiens, Orphanet rare diseases and associated genes

Oguchi disease is an autosomal recessive retinal disorder characterized by congenital stationary night blindness and the Mizuo-Nakamura phenomenon.

Identifier: ORPHA:75382
Parent terms: is a Congenital stationary night blindness

Associated genes (2):
- GRK1 (G protein-coupled receptor kinase 1): disease-causing germline mutation(s) (loss of function), PMID:9020843 PMID:19753316
- SAG (S-antigen visual arrestin): disease-causing germline mutation(s) (loss of function), PMID:15295660 PMID:22419846
